# ZNF3 (zinc finger protein 3)

Organism: Homo sapiens
Source: ChEA3 tissue library, colon
Content: genes co-expressed with the factor in samples of this tissue

Co-expressed genes (300):
KNOP1, CCT6A2P, RP11-503N18.5, NIT2, EXOSC2, CCT6A3P, PAXIP1, ZNF584, GTPBP10, RBAK, RPAIN, TYW1, TTF2, ZNF180, NDUFAF5, POLA1, STEEP1, NCBP1, MCM8, ZNF16, PMFBP1, PTCD3, ZNG1B, FUT1, ESCO2,
ZNF324, ZNF121, CLBA1, CCNB1IP1, AUNIP, NUP107, RPUSD4, SPC24, ZBTB35, MOCS3, CEP78, ZNF443, KRIT1, PMPCB, STAG2, ZNF616, EXOSC6, ZNF17, WDR5B, DHX57, RBL1, DMKN, CENPI, ZNF286A, FANCD2,
BAG5, ZNF543, BRCA1, MRM2, RNASEH2A, ORC2, DAP3, CHEK1, STAG3L2, ACP7, NUP133, SEC22A, SNRNP48, FAM185A, FBXO45, DFFA, PUS7, ZNF639, FASTKD2, GATC, ZNG1A, ZNF252P, UBE3C, FBXO5, QTRT2,
RSRC1, ZNF776, GSTCD, NUP205, ZSCAN9, GTF2IRD1, SHMT1, ZNF695, DDB1, PIGH, FAM133B, PARPBP, ENDOV, ZNF587B, FAF1, UBA6, GPSM2, RIF1, RP11-345J4.5, NAA25, ZSCAN2, KIF15, NUDCD2, THOC1, TTC8,
MIS18A, MCPH1, SMYD3, WDR88, PTCD1, TSEN2, FZD3, GTF3C3, FIRRM, ZKSCAN5, RRP15, MAP3K9, CEP97, PMS2CL, DDX27, ANAPC1, MTPAP, MFN1, XRN2, SF3B3, LMBR1, TRMT44, NEK2, TMEM145, NUDT19,
THOC2, KIF20B, INTS7, CENPS, GMPS, DDX10, WEE1, RLIM, DHODH, NEU3, FASTKD3, UTP6, NUP43, KCNT1, NOL9, ZNF594, TPD52L1, NKAPD1, C6orf163, LRPPRC, ADAM22, MCTS2, RAB3IP, ZNF12, NUP155,
RPGRIP1L, KLC3, BRD9, GOLGA2P7, CNOT7, CHAF1B, ZNF195, SIM2, RFC2, DDX19A, COA1, GINS2, OPA1, BUD23, DDX52, ZNF526, SS18L1, NMD3, FASTKD4, TRIM4, ESF1, DZIP3, HACD3, FKTN, AGGF1P2,
FBXO22, WDR73, ZNF416, SLC35G5, NOM1, BRCA2, FAN1, RP4-800G7.2, ABHD12B, GTF2H3, THNSL1, AQR, AC004381.6, GTF2F2, RPL7L1, AGBL5, GSTZ1, KNL1, GSTO2, UTP14A, NEK4, RPUSD2, CENPE, ICE1, DDX18,
TRIM7, ZSCAN29, COIL, DDX55, HASPIN, NFXL1, ZGRF1, CEP76, TYW5, SUPT4H1P1, PLK4, SH3TC2, PAFAH1B2, MSX1, BRD7, NKD2, PSMC6, ZFP62, AP3M2, ALKBH4, GINS4, FIBP, GRAMD4P7, HAUS8, RPL29P14,
CENPV, GRHL1, FIGNL1, SFXN1, ADNP2, ZNF620, KTI12, ZC3H14, THAP12, ATR, CBX8, BLM, NRDE2, ANAPC5, PHAX, TRUB2, TMEM120B, KCNJ11, ATAD5, AK7, ZNF627, ZNF165, REPS1, CLSPN, MRPL50,
MKRN3, RFC1, DBF4, POGK, SRSF10, SUPV3L1, ASPM, MARS2, PARD6B, TIMM21, RAD54L2, PPIP5K1, HAUS6, MLH3, THG1L, TNPO3, PNPO, ZDHHC11, MCM7, RP11-20O24.4, PABPC1P1, TMEM41A, CSE1L, HMGB1P41, TTF1,
DNAJC2, CDT1, THUMPD1, FAM149B1, CSPP1, SGO2, ZNF74, CEP295, CENPL, NPHP1, NFE2L3, USP37, ZKSCAN1, SNIP1, NGRN, KIAA1549, ADAT2, KIAA1958, STAG3L5P, CHML, TUNAR, EPHX4, TEX10, ACTR3B, MRPS18B
